Phenotype: defecation variant
Species: Caenorhabditis elegans
Database: WormBase phenotype annotations
Description: Animals exhibit variations in the processes involved in eliminating gut contents compared to control animals. In C. elegans the sequence of events during defecation includes posterior body contraction (pBoc), relaxation, anterior body contraction (aBoc), expulsion of gut contents by enteric muscle contraction (Emc) and opening of anus (Exp), and intercycle period (Wormatlas).
Identifier: WBPhenotype:0000650
Parent terms: is a organism behavior variant
Child terms with annotated genes: defecation cycle variant (105); defecation contraction variant (59); defecation missing motor steps (12); constipated (46); larval defecation variant (1)

Genes whose perturbation gives this phenotype (20):
- aex-1 (C2 domain-containing protein aex-1): (allele) WB:WBVar00242457
- aex-2 (G-protein coupled receptor aex-2): (allele) WB:WBVar00242453
- aex-3 (MAP kinase-activating death domain protein): (allele) WB:WBVar00000004
- aex-4 (t-SNARE protein aex-4): (allele) WB:WBVar00242460
- aex-5 (Endoprotease aex-5): (allele) WB:WBVar00242461
- aex-6 (small monomeric GTPase): (allele) WB:WBVar00242462
- C06H2.7 (F-box domain-containing protein): (allele) WBPaper00036214
- clk-1 (NADPH-dependent 3-demethoxyubiquinone 3-hydroxylase, mitochondrial): (allele) WBPaper00002658
- egl-2 (Potassium voltage-gated channel protein eag): (allele) WB:WBVar00089679
- folt-1 (Folate transporter 1): (allele) WBPaper00036214
- gpla-1 (Bursicon): (allele) WB:WBVar00274927
- hid-1 (Protein HID1): (allele) WBPaper00038420
- itr-1 (Inositol 1,4,5-trisphosphate receptor itr-1): (allele) WB:WBVar00249924
- mir-240 (ncRNA): (allele) WBPaper00041724
- mir-786 (ncRNA): (allele) WBPaper00041724
- mir-8203 (ncRNA): (allele) WBPaper00041724
- snf-1 (Sodium: Neurotransmitter symporter Family): (RNAi) WBPaper00024600
- snt-1 (C2 domain-containing protein;Synaptotagmin-1): (allele) WB:WBVar00088803
- unc-101 (AP-1 complex subunit mu-1-I;MHD domain-containing protein): (allele) WB:WBVar00088529
- unc-2 (Voltage-dependent calcium channel type A subunit alpha-1): (allele) WB:WBVar00142938; (allele) WB:WBVar00241489; (allele) WB:WBVar00241490; 1 more

Further genes annotated to more specific terms (158):
21ur-14047, 21ur-5552, 21ur-7652, 21ur-9255, abtm-1, acox-1.6, acs-20, B0213.22, B0213.24, C02C6.16, C07D8.6, C08A9.3, C50H2.9, calu-1, cha-1, clk-10, clk-2, clk-3, clk-4, clk-5, clk-6, clk-7, clk-9, cls-1, cmd-1,
cul-5, cyp-14A5, cyp-29A3, cyp-31A3, cyp-33C5, cyp-33C6, cyp-33C8, cyp-33D1, cyp-33E1, cyp-34A6, cyp-34A9, cyp-35A4, cyp-37A1, dach-1, daf-22, dbd-5, dec-1, dec-10, dec-11, dec-12, dec-2, dec-7, dec-9, dhs-28, din-1,
dpt-1, droe-4, dsc-1, dsc-3, dyn-1, egl-1, egl-23, egl-30, egl-36, egl-38, egl-8, elo-2, end-1, eps-8, exc-15, exp-1, exp-2, exp-3, exp-4, F35C8.5, F53F1.14, F53F1.2, F58E10.8, fbxl-1, flr-1,
flr-3, flr-4, frh-1, fshr-1, ghi-1, glb-26, gon-14, gtl-2, haf-4, haf-9, hipr-1, hlh-8, inos-1, inx-16, kin-1, kqt-3, ksr-1, lat-1, lec-3, let-253, lfe-2, lin-25, lin-45, mab-9, maph-1.1,
mau-7, mau-8, mek-2, mpk-1, ncx-2, nhx-2, nlp-40, nlt-1, osm-11, osm-7, pbo-1, pbo-3, pbo-4, pbo-5, peb-1, phb-1, phb-2, plc-3, pop-1, ppk-1, rho-1, ric-7, sams-1, sec-23, shn-1,
snt-2, sod-2, sod-3, stim-1, sup-10, sup-9, sur-2, syx-3, T09H2.2, T22C1.1, tat-2, tax-6, ten-1, tni-1, tni-3, tpk-1, twk-18, ubh-1, unc-103, unc-16, unc-25, unc-26, unc-27, unc-31, unc-43,
unc-75, unc-93, vav-1, wts-1, Y17G9A.89, ZK484.10, ZK484.9, ZK909.7
